Organism: Homo sapiens
Source: miEAA, NPInter precursor

microRNAs (2):
hsa-mir-122 hsa-mir-6807

microRNA set: RP13-820C6.2
